GO term: D5 dopamine receptor binding
Species: Drosophila melanogaster
Database: Gene Ontology annotations
Description: Binding to a D5 dopamine receptor.
Identifier: GO:0031752
Synonyms: D1B dopamine receptor binding
Parent terms: is a dopamine receptor binding
Aspect: molecular function
Evidence codes: IBA biological aspect of ancestor

Genes annotated directly (1):
- cta (concertina): enables, IBA
